# Rfx1 (regulatory factor X, 1 (influences HLA class II expression)) (part 3 of 4)

Organism: Mus musculus
Source: TFLink, small- and large-scale evidence

Targets, continued:
Mideas, Midn, Mief1, Mief2, Mien1, Mier1, Mier2, Mier3, Mif, Mif4gd, Miga1, Miga2, Miip, Milr1, Mims1, Mims2, Minar1, Mindy1, Mindy2, Mindy3, Mindy4, Mink1, Minpp1, Mios, Mipep,
Mipol1, Mis18a, Mis18bp1, Misp, Misp3, Mitd1, Mitf, Mix23, Mixl1, Mki67, Mkks, Mkln1, Mknk1, Mknk2, Mkrn1, Mkrn2, Mkrn3, Mks1, Mkx, Mlc1, Mlec, Mlf1, Mlf2, Mlh1, Mlh3,
Mlip, Mlkl, Mllt1, Mllt10, Mllt11, Mllt3, Mllt6, Mlph, Mlst8, Mlx, Mlxip, Mlxipl, Mlycd, Mmaa, Mmab, Mmachc, Mmadhc, Mmd, Mmd2, Mme, Mmgt1, Mmgt2, Mmp14, Mmp15, Mmp17,
Mmp23, Mmp25, Mmp28, Mmp9, Mms19, Mms22l, Mmut, Mnat1, Mnd1, Mnmip1, Mns1, Mnt, Mnx1, Moap1, Mob1a, Mob1b, Mob2, Mob3a, Mob3b, Mob3c, Mob4, Mocs1, Mocs2, Mocs3, Mogat1,
Mogs, Mok, Mon1a, Mon1b, Mon2, Morc2a, Morc2b, Morc3, Morf4l1, Morf4l2, Morn1, Morn2, Morn4, Morn5, Mosmo, Mospd2, Mospd3, Mov10, Mov10l1, Mpc1, Mpc2, Mpdu1, Mpdz, Mpg, Mphosph10,
Mphosph6, Mphosph8, Mphosph9, Mpi, Mpig6b, Mplkip, Mpnd, Mpo, Mpp1, Mpp2, Mpp3, Mpp4, Mpp7, Mpped1, Mpped2, Mprip, Mpst, Mpv17, Mpv17l, Mpv17l2, Mpz, Mpzl1, Mpzl2, Mpzl3, Mrap2,
Mrc2, Mre11a, Mreg, Mrfap1, Mrgbp, Mrgpre, Mrgprh, Mri1, Mrln, Mrm1, Mrm2, Mrm3, Mrnip, Mro, Mroh1, Mroh2a, Mroh3, Mroh5, Mroh7, Mroh8, Mroh9, Mrpl1, Mrpl10, Mrpl11, Mrpl12,
Mrpl13, Mrpl14, Mrpl15, Mrpl16, Mrpl17, Mrpl18, Mrpl19, Mrpl2, Mrpl20, Mrpl21, Mrpl22, Mrpl23, Mrpl24, Mrpl27, Mrpl28, Mrpl3, Mrpl30, Mrpl32, Mrpl33, Mrpl34, Mrpl35, Mrpl36, Mrpl37, Mrpl38, Mrpl39,
Mrpl4, Mrpl40, Mrpl41, Mrpl42, Mrpl43, Mrpl44, Mrpl45, Mrpl46, Mrpl47, Mrpl48, Mrpl49, Mrpl50, Mrpl51, Mrpl52, Mrpl53, Mrpl54, Mrpl55, Mrpl57, Mrpl58, Mrpl9, Mrps10, Mrps11, Mrps12, Mrps14, Mrps15,
Mrps16, Mrps17, Mrps18a, Mrps18b, Mrps18c, Mrps2, Mrps21, Mrps22, Mrps23, Mrps24, Mrps25, Mrps26, Mrps27, Mrps28, Mrps30, Mrps31, Mrps33, Mrps34, Mrps35, Mrps5, Mrps6, Mrps7, Mrps9, Mrrf, Mrs2,
Mrtfa, Mrtfb, Mrto4, Ms4a13, Ms4a19, Ms4a20, Ms4a4a, Ms4a4b, Msantd1, Msantd2, Msantd3, Msantd5f9, Msc, Msh2, Msh3, Msh4, Msh5, Msh6, Msi1, Msi2, Msl1, Msl2, Msl3, Msmb, Msmo1,
Msmp, Msrb1, Msrb2, Msrb3, Msto1, Msx1, Msx3, Mt-Cyb, Mt1, Mt2, Mt4, Mta1, Mta2, Mta3, Mtarc2, Mtbp, Mtch1, Mtch2, Mtcl1, Mtcl2, Mtcl3, Mtco1, Mtcp1, Mtdh, Mterf2,
Mterf3, Mterf4, Mtf1, Mtf2, Mtfmt, Mtfp1, Mtfr1, Mtfr1l, Mtfr2, Mtg1, Mtg2, Mthfd1, Mthfd1l, Mthfd2, Mthfd2l, Mthfr, Mthfs, Mthfsd, Mthfsl, Mtif2, Mtif3, Mtln, Mtm1, Mtmr1, Mtmr10,
Mtmr11, Mtmr12, Mtmr14, Mtmr2, Mtmr3, Mtmr4, Mtmr6, Mtmr7, Mtmr9, Mtnap1, Mtnd1, Mtnd3, Mtnd4, Mtnd4l, Mtnd5, Mtnd6, Mtnr1a, Mto1, Mtor, Mtpap, Mtpn, Mtr, Mtres1, Mtrex, Mtrf1,
Mtrf1l, Mtrr, Mtss1, Mtss2, Mttp, Mturn, Mtus1, Mtus2, Mtx1, Mtx2, Muc1, Muc17, Muc2, Muc3a, Muc4, Mul1, Mup21, Mup3, Mus81, Mustn1, Mutyh, Mvb12a, Mvb12b, Mvd, Mvk,
Mvp, Mx2, Mxd1, Mxd3, Mxd4, Mxi1, Mxra7, Mxra8, Myadm, Myadml2, Myb, Mybbp1a, Mybl2, Mybpc1, Mybpc2, Myc, Mycbp, Mycbp2, Mycl, Mycn, Myd88, Mydgf, Myg1, Myh1, Myh10,
Myh11, Myh14, Myh3, Myh4, Myh8, Myh9, Myl12a, Myl4, Myl6, Myl6b, Mylip, Mylk, Mylk3, Mynn, Myo10, Myo15a, Myo15b, Myo16, Myo18a, Myo18b, Myo19, Myo1b, Myo1c, Myo1d, Myo1e,
Myo1f, Myo1h, Myo3a, Myo5a, Myo5b, Myo6, Myo7a, Myo9a, Myo9b, Myocd, Myof, Myog, Myom3, Myorg, Mypop, Myrf, Myrip, Mysm1, Myt1, Myt1l, Myzap, Mzf1, Mzt1, Mzt2, N4bp1,
N4bp2, N4bp2l1, N4bp2l2, N4bp3, Naa10, Naa11, Naa12, Naa15, Naa16, Naa20, Naa25, Naa30, Naa35, Naa38, Naa40, Naa50, Naa60, Naaa, Naalad2, Naaladl2, Nab1, Nab2, Nabp1, Nabp2, Nacad,
Nacc1, Nacc2, Nadk, Nadk2, Nadsyn1, Nae1, Naf1, Naga, Nagk, Naglu, Nagpa, Nags, Naif1, Naip2, Naip5, Nalcn, Nalf1, Nampt, Nanos1, Nanos2, Nanp, Nans, Nap1l1, Nap1l2, Nap1l3,
Nap1l4, Nap1l5, Napa, Napb, Napepld, Napg, Narf, Nars1, Nars2, Nasp, Nat1, Nat10, Nat2, Nat8f1, Nat8l, Nat9, Natd1, Nav1, Nav2, Nav3, Naxd, Naxe, Nbdy, Nbea, Nbeal1,
Nbeal2, Nbl1, Nbn, Nbr1, Ncald, Ncam1, Ncam2, Ncan, Ncapd2, Ncapg, Ncapg2, Ncaph, Ncaph2, Ncbp1, Ncbp2, Ncbp2as2, Ncbp3, Ncdn, Nceh1, Ncf2, Ncf4, Nck1, Nck2, Nckap1, Nckap5,
Nckap5l, Nckipsd, Ncln, Ncoa1, Ncoa2, Ncoa4, Ncoa5, Ncoa6, Ncoa7, Ncor2, Ncs1, Ncstn, Ndc1, Nde1, Ndel1, Ndfip1, Ndfip2, Ndor1, Ndrg1, Ndrg2, Ndrg3, Ndrg4, Ndst3, Ndst4, Ndufa1,
Ndufa10, Ndufa11, Ndufa12, Ndufa13, Ndufa2, Ndufa3, Ndufa5, Ndufa6, Ndufa7, Ndufa8, Ndufa9, Ndufab1, Ndufaf1, Ndufaf2, Ndufaf3, Ndufaf4, Ndufaf5, Ndufaf6, Ndufaf7, Ndufaf8, Ndufb10, Ndufb11, Ndufb2, Ndufb3, Ndufb5,
Ndufb6, Ndufb7, Ndufb8, Ndufb9, Ndufc1, Ndufc2, Ndufs1, Ndufs2, Ndufs3, Ndufs4, Ndufs5, Ndufs6, Ndufs7, Ndufs8, Ndufv1, Ndufv2, Ndufv3, Neb, Nebl, Necab2, Necab3, Necap1, Necap2, Nectin1, Nectin2,
Nectin3, Nedd1, Nedd4, Nedd4l, Nedd8, Nedd9, Nefl, Nefm, Negr1, Neil1, Neil2, Neil3, Nek1, Nek11, Nek2, Nek4, Nek6, Nek7, Nek8, Nek9, Nelfa, Nelfb, Nelfcd, Nelfe, Nell1,
Nell2, Nemf, Nemp1, Nemp2, Nes, Net1, Neto1, Neu1, Neu2, Neu3, Neurl1a, Neurl1b, Neurl2, Neurl3, Neurl4, Neurod1, Neurod2, Neurod4, Neurog1, Nexmif, Nexn, Nf1, Nf2, Nfam1, Nfasc,
Nfat5, Nfatc2, Nfatc2ip, Nfatc3, Nfe2l1, Nfe2l2, Nfe2l3, Nfia, Nfib, Nfic, Nfil3, Nfix, Nfkb1, Nfkb2, Nfkbib, Nfkbid, Nfkbie, Nfkbil1, Nfkbiz, Nfrkb, Nfs1, Nfu1, Nfx1, Nfxl1, Nfya,
Nfyb, Nfyc, Ngb, Ngdn, Ngef, Ngf, Ngly1, Ngrn, Nhej1, Nherf1, Nherf2, Nhlh2, Nhlrc1, Nhlrc3, Nhp2, Nhsl1, Nhsl2, Niban1, Niban2, Niban3, Nicn1, Nicol1, Nif3l1, Nifk, Nim1k,
Nin, Ninj1, Ninj2, Ninl, Nip7, Nipa2, Nipal1, Nipal3, Nipbl, Nipsnap1, Nipsnap2, Nipsnap3b, Nisch, Nit1, Nit2, Nkain1, Nkain2, Nkain3, Nkap, Nkapd1, Nkapl, Nkd1, Nkd2, Nkiras1, Nkiras2,
Nkpd1, Nkrf, Nktr, Nkx1-1, Nkx2-1, Nkx2-2, Nkx2-6, Nkx2-9, Nkx3-1, Nkx3-2, Nle1, Nlgn1, Nlgn2, Nlgn3, Nlk, Nln, Nlrc3, Nlrc4, Nlrc5, Nlrx1, Nmb, Nmbr, Nme1, Nme2, Nme3,
Nme4, Nme5, Nme6, Nme7, Nme8, Nmi, Nmnat1, Nmnat2, Nmnat3, Nmral1, Nmrk1, Nmt1, Nmt2, Nnat, Nnmt, Noa1, Noazfp, Nob1, Nobox, Noc2l, Noc3l, Noc4l, Noct, Nod1, Nodal,
Nog, Nol10, Nol11, Nol12, Nol3, Nol4, Nol4l, Nol6, Nol7, Nol8, Nol9, Nolc1, Nom1, Nomo1, Nono, Nop10, Nop14, Nop16, Nop2, Nop53, Nop56, Nop58, Nop9, Nopchap1, Nos1,
Nos1ap, Nos3, Nosip, Notch1, Notch3, Notch4, Notum, Nova1, Nova2, Nox1, Nox4, Noxo1, Npas1, Npas2, Npas4, Npat, Npb, Npc1, Npc1l1, Npc2, Npcd, Npdc1, Npepl1, Npepps, Npff,
Npffr1, Npffr2, Nphp1, Nphp3, Nphp4, Nphs1, Nphs2, Npl, Nploc4, Npm1, Npnt, Nppa, Nppc, Npr1, Npr2, Npr3, Nprl2, Nprl3, Npsr1, Nptn, Nptx2, Nptxr, Npw, Npy, Npy1r,
Npy2r, Npy5r, Nqo1, Nr0b1, Nr1d1, Nr1d2, Nr1h2, Nr1h3, Nr1h4, Nr1h5, Nr1i2, Nr2c1, Nr2c2, Nr2c2ap, Nr2e1, Nr2e3, Nr2f1, Nr2f6, Nr3c2, Nr4a2, Nr4a3, Nr5a1, Nr6a1, Nradd, Nras,
Nrbf2, Nrbp1, Nrbp2, Nrdc, Nrde2, Nrep, Nrf1, Nrg1, Nrg2, Nrg3, Nrg4, Nrip1, Nrip3, Nrm, Nrn1l, Nrp2, Nrros, Nrsn1, Nrtn, Nrxn1, Nrxn2, Nrxn3, Nsa2, Nsd1, Nsd2,
Nsd3, Nsdhl, Nsf, Nsfl1c, Nsg1, Nsg2, Nsl1, Nsmce1, Nsmce2, Nsmce3, Nsmce4a, Nsmf, Nsrp1, Nsun2, Nsun3, Nsun4, Nsun5, Nsun6, Nsun7, Nt5c, Nt5c1a, Nt5c2, Nt5c3, Nt5c3b, Nt5dc1,
Nt5dc3, Nt5e, Nt5m, Ntan1, Ntaq1, Ntf5, Nthl1, Ntm, Ntmt1, Ntmt2, Ntn1, Ntn3, Ntn4, Ntng1, Ntng2, Ntpcr, Ntrk1, Ntrk2, Ntrk3, Nts, Nuak1, Nuak2, Nub1, Nubp1, Nubp2,
Nubpl, Nucb1, Nucb2, Nucleolin, Nudc, Nudcd2, Nudcd3, Nudt1, Nudt12, Nudt13, Nudt14, Nudt16, Nudt16l1, Nudt17, Nudt18, Nudt19, Nudt2, Nudt21, Nudt22, Nudt3, Nudt4, Nudt5, Nudt6, Nudt7, Nudt8,
Nudt9, Nuf2, Nufip1, Nufip2, Numa1, Numb, Numbl, Nup107, Nup133, Nup153, Nup155, Nup160, Nup188, Nup205, Nup210, Nup214, Nup35, Nup37, Nup42, Nup43, Nup50, Nup54, Nup58, Nup62cl, Nup85,
Nup88, Nup93, Nupr1, Nupr2, Nus1, Nusap1, Nutf2, Nvl, Nwd1, Nwd2, Nxf1, Nxf2, Nxf7, Nxn, Nxnl1, Nxpe2, Nxpe3, Nxpe5, Nxph1, Nxph3, Nxph4, Nxt1, Nyap1, Nyap2, Nynrin,
Oaf, Oard1, Oas1b, Oas1c, Oas1d, Oas1e, Oas2, Oas3, Oasl1, Oat, Oaz1, Oaz2, Obi1, Obsl1, Ocel1, Ociad1, Ociad2, Ocln, Ocrl, Ocstamp, Odad1, Odad2, Odad3, Odad4, Odaph,
Odc1, Odf1, Odf2, Odf2l, Odr4, Ofd1, Oga, Ogdh, Ogdhl, Ogfod1, Ogfod2, Ogfr, Ogg1, Ogt, Oip5, Oit3, Ola1, Olfm1, Olfm2, Olfm3, Olfm4, Olfml1, Olfml2a, Olfml2b, Olfml3,
Oma1, Omg, Omp, Onecut1, Onecut2, Onecut3, Oog4, Opa1, Opa3, Opcml, Ophn1, Oplah, Opn1sw, Opn3, Oprk1, Optc, Optn, Or10a5, Or10ad1c, Or10ak11, Or10ak16, Or10j5, Or10q3, Or10v5, Or12j4,
Or13a22, Or13a26, Or13c7, Or13f5, Or13j1, Or13p4, Or14a257, Or14c40, Or14j6, Or1aa2, Or1ad1, Or1b1, Or1e1, Or1e1f, Or1e34, Or1n1b, Or1o3, Or1r1, Or2a56, Or2av9, Or2j6, Or2t29, Or2t43, Or2t46, Or2t48,
Or2t49, Or2w6, Or2y1g, Or4f4b, Or51a42, Or51k1, Or52ab7, Or52ad1, Or52w1, Or55b4, Or5ak20, Or5ak4, Or5an1, Or5m11b, Or5p54, Or6b13, Or6b9, Or6d13, Or6d14, Or6p1, Or6z6, Or8k3b, Or8s2, Orai1, Orai2,
Orai3, Orc1, Orc2, Orc3, Orc4, Orc5, Orc6, Ormdl1, Ormdl2, Ormdl3, Os9, Osbp, Osbp2, Osbpl10, Osbpl11, Osbpl1a, Osbpl2, Osbpl3, Osbpl5, Osbpl6, Osbpl7, Osbpl8, Osbpl9, Oscar, Oscp1,
Oser1, Osgep, Osgepl1, Osgin1, Osgin2, Osmr, Osr1, Osr2, Ost4, Ostc, Ostf1, Ostm1, Otc, Otoa, Otof, Otop1, Otop2, Otos, Otp, Otub1, Otud1, Otud3, Otud4, Otud5, Otud6b,
Otud7a, Otud7b, Otulin, Otulinl, Otx1, Ovca2, Ovgp1, Ovol1, Ovol2, Ovol3, Oxa1l, Oxct1, Oxct2a, Oxct2b, Oxld1, Oxnad1, Oxr1, Oxsm, Oxsr1, Oxt, Oxtr, P2rx1, P2rx2, P2rx4, P2rx5,
P2rx6, P2rx7, P2ry1, P2ry12, P2ry2, P2ry6, P3h1, P3h2, P3h3, P3h4, P3r3urf, P4ha1, P4ha2, P4ha3, P4hb, P4htm, Pa2g4, Pabir1, Pabir2, Pabir3, Pabpc1, Pabpc1l, Pabpc4, Pabpc4l, Pabpc6,
Pabpn1, Pacc1, Pacrg, Pacrgl, Pacs1, Pacs2, Pacsin1, Pacsin2, Pacsin3, Padi2, Padi4, Paf1, Pafah1b1, Pafah1b2, Pafah1b3, Pafah2, Pag1, Pagr1a, Pagr1b, Pah, Paics, Paip1, Paip2, Paip2b, Pak1,
Pak1ip1, Pak2, Pak3, Pak4, Pak6, Pakap, Palb2, Pald1, Palld, Palm3, Pals1, Pals2, Pam, Pam16, Pamr1, Pan2, Pan3, Pank1, Pank2, Pank3, Pank4, Panx1, Panx2, Paox, Papola,
Papolb, Papolg, Pappa, Pappa2, Papss1, Paqr3, Paqr4, Paqr5, Paqr6, Paqr7, Paqr8, Paqr9, Pard3, Pard3b, Pard6a, Pard6b, Parg, Park7, Parl, Parn, Parp10, Parp11, Parp12, Parp2, Parp3,
Parp4, Parp6, Parp8, Parp9, Parpbp, Pars2, Parva, Parvb, Pask, Pate1, Pate10, Pate2, Patj, Patl1, Patz1, Pawr, Pax2, Pax4, Pax5, Pax6, Paxbp1, Paxip1, Paxx, Pbdc1, Pbk,
Pbld1, Pbld2, Pbrm1, Pbx1, Pbx2, Pbx3, Pbx4, Pbxip1, Pcare, Pcbd1, Pcbd2, Pcbp1, Pcbp2, Pcbp3, Pcbp4, Pcca, Pccb, Pcdh1, Pcdh10, Pcdh12, Pcdh15, Pcdh17, Pcdh18, Pcdh19, Pcdh20,
Pcdh7, Pcdh8, Pcdh9, Pcdha1, Pcdha10, Pcdha2, Pcdha3, Pcdha4, Pcdha9, Pcdhac1, Pcdhac2, Pcdhb1, Pcdhb10, Pcdhb11, Pcdhb13, Pcdhb14, Pcdhb2, Pcdhb6, Pcdhb8, Pcdhga7, Pcdhgb1, Pcdhgb4, Pcdhgb7, Pcdhgc4, Pced1a,
Pced1b, Pcf11, Pcgf1, Pcgf2, Pcgf3, Pcgf5, Pcgf6, Pcid2, Pcif1, Pck2, Pclaf, Pclo, Pcm1, Pcmt1, Pcmtd1, Pcmtd2, Pcna, Pcnp, Pcnt, Pcnx1, Pcnx2, Pcnx3, Pcnx4, Pcolce, Pcolce2,
Pcp2, Pcp4, Pcp4l1, Pcsk1, Pcsk1n, Pcsk2, Pcsk4, Pcsk5, Pcsk6, Pcsk7, Pctp, Pcx, Pcyox1, Pcyox1l, Pcyt1a, Pcyt1b, Pcyt2, Pdap1, Pdcd10, Pdcd11, Pdcd2, Pdcd2l, Pdcd4, Pdcd5, Pdcd6,
Pdcd6ip, Pdcd7, Pdcl, Pdcl3, Pde10a, Pde11a, Pde12, Pde1a, Pde1c, Pde2a, Pde3a, Pde3b, Pde4a, Pde4b, Pde4c, Pde4d, Pde4dip, Pde5a, Pde6c, Pde6d, Pde7a, Pde7b, Pde8a, Pde8b, Pde9a,
Pdf, Pdgfa, Pdgfb, Pdgfc, Pdgfd, Pdgfra, Pdgfrb, Pdgfrl, Pdha1, Pdhb, Pdhx, Pdia3, Pdia4, Pdia5, Pdia6, Pdik1l, Pdk1, Pdk2, Pdk3, Pdk4, Pdlim2, Pdlim5, Pdlim7, Pdp1, Pdp2,
Pdpk1, Pdpr, Pdrg1, Pds5a, Pds5b, Pdss1, Pdss2, Pdx1, Pdxdc1, Pdxk, Pdxp, Pdyn, Pdzd11, Pdzd2, Pdzd4, Pdzd7, Pdzd8, Pdzd9, Pdzk1, Pdzk1ip1, Pdzph1, Pdzrn3, Pdzrn4, Pea15a, Peak1,
Pear1, Pebp1, Pebp4, Pecr, Peds1, Pef1, Peg10, Peg3, Peli1, Peli3, Pelo, Pelp1, Pemt, Penk, Pepd, Pepf, Per1, Per2, Per3, Perp, Pes1, Pet100, Pet117, Pex1, Pex10,
Pex11a, Pex11b, Pex11g, Pex12, Pex13, Pex14, Pex16, Pex19, Pex26, Pex3, Pex5, Pex5l, Pex6, Pex7, Pfas, Pfdn1, Pfdn2, Pfdn4, Pfdn5, Pfdn6, Pfkfb1, Pfkfb2, Pfkfb3, Pfkfb4, Pfkl,
Pfkm, Pfkp, Pfn2, Pfn4, Pgam1, Pgam2, Pgam5, Pgap1, Pgap2, Pgap3, Pgap4, Pgap6, Pgbd1, Pgbd5, Pgd, Pgf, Pgghg, Pggt1b, Pgk1, Pgls, Pglyrp2, Pgm1, Pgm2, Pgm2l1, Pgm3,
Pgm5, Pgp, Pgpep1, Pgpep1l, Pgr, Pgrmc1, Pgrmc2, Pgs1, Phactr1, Phactr2, Phactr3, Phactr4, Phax, Phb1, Phb2, Phc2, Pheta1, Pheta2, Phf1, Phf10, Phf11c, Phf12, Phf13, Phf14, Phf19,
Phf2, Phf20, Phf20l1, Phf21a, Phf21b, Phf23, Phf24, Phf3, Phf5a, Phf6, Phf7, Phf8, Phgdh, Phgr1, Phip, Phka2, Phkb, Phkg1, Phkg2, Phlda1, Phlda2, Phlda3, Phldb1, Phldb2, Phlpp1,
Phlpp2, Phospho1, Phospho2, Phox2a, Phrf1, Phtf1, Phtf2, Phxr2, Phyh, Phyhip, Phyhipl, Phykpl, Pi16, Pi4k2a, Pi4k2b, Pi4ka, Pi4kb, Pianp, Pias1, Pias2, Pias3, Pias4, Pibf1, Picalm, Pick1,
Pid1, Pidd1, Pierce2, Piezo1, Piezo2, Piga, Pigb, Pigc, Pigf, Pigg, Pigh, Pigk, Pigl, Pigm, Pign, Pigo, Pigp, Pigq, Pigr, Pigs, Pigt, Pigu, Pigv, Pigw, Pigx,
Pigyl, Pigz, Pih1d1, Pih1d2, Pik3ap1, Pik3c2a, Pik3c2b, Pik3c2g, Pik3c3, Pik3ca, Pik3cb, Pik3cd, Pik3ip1, Pik3r1, Pik3r2, Pik3r3, Pik3r4, Pik3r5, Pik3r6, Pikfyve, Pilra, Pim2, Pim3, Pimreg, Pin1,
Pin4, Pink1, Pinlyp, Pinx1, Pip4k2a, Pip4k2b, Pip4k2c, Pip4p1, Pip5k1a, Pip5k1b, Pip5k1c, Pip5kl1, Pisd, Pithd1, Pitpna, Pitpnb, Pitpnc1, Pitpnm1, Pitpnm2, Pitpnm3, Pitrm1, Pitx2, Pitx3, Piwil1, Piwil2,
Piwil4, Pja2, Pjvk, Pkd1, Pkd1l1, Pkd2, Pkd2l2, Pkdcc, Pkdrej, Pkia, Pkib, Pkig, Pklr, Pkm, Pkmyt1, Pkn1, Pkn2, Pkn3, Pknox1, Pknox2, Pkp1, Pkp2, Pkp4, Pla1a, Pla2g12a,
Pla2g15, Pla2g2c, Pla2g2d, Pla2g3, Pla2g4b, Pla2g4c, Pla2g4e, Pla2g5, Pla2g6, Plaa, Plaat1, Plaat3, Plaat5, Plag1, Plagl1, Plagl2, Plat, Plau, Plaur, Plb1, Plbd1, Plbd2, Plcb1, Plcb2, Plcb4,
Plcd1, Plcd3, Plcd4, Plce1, Plcg1, Plcg2, Plch1, Plch2, Plcl1, Plcl2, Plcxd2, Pld1, Pld3, Pld4, Plec, Plek2, Plekha1, Plekha2, Plekha3, Plekha4, Plekha5, Plekha6, Plekha7, Plekha8, Plekhb1,
Plekhb2, Plekhd1, Plekhf1, Plekhf2, Plekhg1, Plekhg2, Plekhg3, Plekhg4, Plekhg5, Plekhg6, Plekhh1, Plekhh3, Plekhj1, Plekhm1, Plekhm3, Plekho2, Plgrkt, Plin2, Plin4, Plin5, Plk1, Plk2, Plk3, Plk4, Pllp,
Pln, Plod1, Plod2, Plod3, Plp2, Plpp1, Plpp3, Plpp5, Plpp6, Plpp7, Plppr1, Plppr2, Plppr3, Plppr4, Plppr5, Plrg1, Pls1, Pls3, Plscr1, Plscr2, Plscr3, Pltp, Plxdc1, Plxdc2, Plxna2,
Plxna3, Plxnb1, Plxnb2, Plxnb3, Plxnc1, Plxnd1, Pm20d2, Pmepa1, Pmf1, Pmfbp1, Pml, Pmm1, Pmm2, Pmp22, Pmpca, Pmpcb, Pms1, Pms2, Pmvk, Pnck, Pnkd, Pnkp, Pnliprp1, Pnma1, Pnma3,
Pnma5, Pnma8a, Pnma8b, Pnmt, Pnn, Pno1, Pnp, Pnp2, Pnpla2, Pnpla3, Pnpla6, Pnpla7, Pnpla8, Pnpo, Pnpt1, Pnrc1, Pnrc2, Poc1a, Poc1b, Poc5, Podn, Podxl2, Pof1b, Pofut1, Pofut2,
Pogk, Poglut1, Poglut2, Pogz, Pola1, Pola2, Polb, Pold1, Pold2, Pold3, Pold4, Poldip2, Poldip3, Pole, Pole2, Pole3, Pole4, Polg, Polg2, Polh, Poli, Polk, Poll, Polm, Poln,
Polq, Polr1a, Polr1b, Polr1c, Polr1d, Polr1e, Polr1f, Polr1g, Polr1h, Polr1has, Polr2a, Polr2b, Polr2c, Polr2d, Polr2e, Polr2f, Polr2g, Polr2h, Polr2i, Polr2j, Polr2k, Polr2l, Polr2m, Polr3a, Polr3b,
Polr3c, Polr3d, Polr3e, Polr3f, Polr3g, Polr3gl, Polr3h, Polr3k, Polrmt, Pom121, Pom121l2, Pomgnt1, Pomgnt2, Pomk, Pomp, Pomt1, Pomt2, Pon3, Pop1, Pop4, Pop5, Pop7, Popdc1, Popdc2, Popdc3,
Por, Porcn, Pot1a, Pot1b, Potefam1, Pou2af3, Pou2f1, Pou2f2, Pou3f2, Pou3f3, Pou3f4, Pou4f1, Pou6f1, Pou6f2, Ppa1, Ppa2, Ppan, Ppara, Ppard, Ppargc1a, Ppargc1b, Ppat, Ppcdc, Ppcs, Ppdpf,
Ppef2, Ppfia1, Ppfia2, Ppfia3, Ppfia4, Ppfibp1, Ppfibp2, Pphln1, Ppia, Ppib, Ppid, Ppie, Ppif, Ppig, Ppih, Ppil1, Ppil2, Ppil3, Ppil4, Ppil6, Ppip5k1, Ppip5k2, Ppl, Ppm1a, Ppm1b,
Ppm1d, Ppm1e, Ppm1f, Ppm1g, Ppm1h, Ppm1j, Ppm1l, Ppme1, Ppox, Ppp1ca, Ppp1cb, Ppp1cc, Ppp1r10, Ppp1r11, Ppp1r12a, Ppp1r12b, Ppp1r12c, Ppp1r13b, Ppp1r13l, Ppp1r14a, Ppp1r14bl, Ppp1r14c, Ppp1r14d, Ppp1r15a, Ppp1r15b,
Ppp1r16a, Ppp1r16b, Ppp1r17, Ppp1r18, Ppp1r1a, Ppp1r1b, Ppp1r2, Ppp1r21, Ppp1r26, Ppp1r35, Ppp1r36, Ppp1r37, Ppp1r3c, Ppp1r3d, Ppp1r3e, Ppp1r3f, Ppp1r3g, Ppp1r42, Ppp1r7, Ppp1r8, Ppp1r9a, Ppp1r9b, Ppp2ca, Ppp2cb, Ppp2r1a,
Ppp2r1b, Ppp2r2a, Ppp2r2b, Ppp2r2c, Ppp2r2d, Ppp2r3a, Ppp2r3d, Ppp2r5a, Ppp2r5b, Ppp2r5c, Ppp2r5d, Ppp2r5e, Ppp3ca, Ppp3cb, Ppp3cc, Ppp3r1, Ppp4c, Ppp4r1, Ppp4r2, Ppp4r3a, Ppp4r3b, Ppp4r4, Ppp5c, Ppp6c, Ppp6r1,
Ppp6r3, Pprc1, Ppt1, Ppt2, Pptc7, Ppwd1, Pqbp1, Pradc1, Praf2, Prag1, Prame62, Pramel12, Pramel30, Pramel6, Pramel7, Prc1, Prcc, Prcd, Prcp, Prdm1, Prdm10, Prdm11, Prdm14, Prdm15, Prdm16,
Prdm2, Prdm4, Prdm6, Prdm9, Prdx1, Prdx2, Prdx3, Prdx4, Prdx5, Prdx6, Preb, Prelid1, Prelid2, Prelid3a, Prelid3b, Prep, Prepl, Prex1, Prex2, Prf1, Prg2, Prickle1, Prickle2, Prickle4, Prim1,
Prim2, Prima1, Primpol, Prkaa1, Prkab1, Prkab2, Prkaca, Prkacb, Prkag1, Prkag2, Prkar1a, Prkar1b, Prkar2a, Prkar2b, Prkca, Prkcb, Prkcd, Prkce, Prkcg, Prkch, Prkci, Prkcq, Prkcsh, Prkcz, Prkd1,
Prkd2, Prkd3, Prkdc, Prkg1, Prkg2, Prkn, Prkra, Prkrip1, Prkx, Prl3c1, Prl7a2, Prlr, Prm2, Prmt2, Prmt3, Prmt5, Prmt7, Prmt9, Prn, Prnd, Prnp, Prob1, Proca1, Prodh, Prodh2,
Prok1, Prok2, Prokr1, Prom1, Prorp, Prorsd1, Proser1, Proser2, Proser3, Prox1, Prox2, Prpf18, Prpf19, Prpf3, Prpf31, Prpf38a, Prpf38b, Prpf39, Prpf4, Prpf40a, Prpf40b, Prpf4b, Prpf6, Prpf8, Prps1,
Prps1l3, Prps2, Prpsap1, Prpsap2, Prr11, Prr12, Prr13, Prr14, Prr14l, Prr15, Prr16, Prr18, Prr29, Prr3, Prr33, Prr36, Prr5l, Prr7, Prrc1, Prrc2a, Prrc2c, Prrg2, Prrg3, Prrg4, Prrt1,
Prrt1b, Prrt2, Prrt3, Prrt4, Prrx2, Prss27, Prss28, Prss32, Prss35, Prss36, Prss44, Prss46, Prss53, Prss54, Prss56, Prss57, Prss8, Prtg, Prtn3, Prune1, Prx, Prxl2a, Prxl2b, Prxl2c, Psap,
Psat1, Psca, Psd, Psd3, Psen1, Psen2, Psenen, Psg16, Psip1, Pskh1, Psma1, Psma2, Psma3, Psma4, Psma5, Psma6, Psma7, Psmb1, Psmb2, Psmb3, Psmb4, Psmb5, Psmb6, Psmb7, Psmb8,
Psmb9, Psmc1, Psmc2, Psmc3, Psmc3ip, Psmc4, Psmc5, Psmc6, Psmd1, Psmd10, Psmd11, Psmd12, Psmd13, Psmd14, Psmd2, Psmd3, Psmd4, Psmd5, Psmd6, Psmd7, Psmd8, Psmd9, Psme1, Psme2, Psme3,
Psme3ip1, Psme4, Psmf1, Psmg1, Psmg2, Psmg3, Psmg4, Pspc1, Psph, Pspn, Psrc1, Pstk, Pstpip1, Pstpip2, Ptbp1, Ptbp2, Ptbp3, Ptcd1, Ptcd2, Ptcd3, Ptch1, Ptch2, Ptchd1, Ptchd1as, Ptchd3,
Ptdss1, Ptdss2, Pten, Pter, Ptf1a, Ptger2, Ptger4, Ptges, Ptges2, Ptges3, Ptges3l, Ptgfr, Ptgfrn, Ptgr1, Ptgr2, Ptgr3, Ptgs2, Pth1r, Pthlh, Ptk2, Ptk2b, Ptma, Ptms, Ptn, Ptov1,
Ptp4a1, Ptp4a2, Ptp4a3, Ptpa, Ptpdc1, Ptpn1, Ptpn11, Ptpn12, Ptpn13, Ptpn14, Ptpn18, Ptpn2, Ptpn21, Ptpn23, Ptpn3, Ptpn4, Ptpn5, Ptpn6, Ptpn7, Ptpn9, Ptpra, Ptprd, Ptpre, Ptprf, Ptprg,
Ptprh, Ptprj, Ptprk, Ptprm, Ptprn, Ptpro, Ptprr, Ptprs, Ptprt, Ptpru, Ptprz1, Ptrh1, Ptrh2, Ptrhd1, Pts, Pttg1, Pttg1ip, Ptx4, Puf60, Pum1, Pum2, Pum3, Pura, Purb, Purg,
Pus1, Pus10, Pus3, Pus7, Pusl1, Pvalb, Pvr, Pwp1, Pwp2, Pwwp2a, Pwwp3a, Pwwp3b, Pwwp4c, Pwwp4d, Pxdn, Pxk, Pxmp2, Pxmp4, Pxn, Pxylp1, Pycr1, Pycr2, Pycr3, Pygb, Pygl,
Pygo2, Pym1, Pyroxd1, Pyroxd2, Pyurf, Pyy, Qars1, Qdpr, Qki, Qng1, Qpct, Qpctl, Qrfpr, Qrich1, Qrsl1, Qser1, Qsox1, Qsox2, Qtgal, Qtman, Qtrt1, Qtrt2, R3hcc1, R3hcc1l, R3hdm1,
R3hdm2, R3hdm4, R3hdml, Rab10, Rab11a, Rab11b, Rab11fip1, Rab11fip2, Rab11fip3, Rab11fip4, Rab11fip5, Rab12, Rab13, Rab14, Rab15, Rab17, Rab18, Rab1b, Rab20, Rab21, Rab22a, Rab23, Rab24, Rab26, Rab27a,
Rab27b, Rab28, Rab2a, Rab2b, Rab30, Rab32, Rab33a, Rab33b, Rab34, Rab35, Rab36, Rab37, Rab38, Rab39a, Rab39b, Rab3a, Rab3b, Rab3d, Rab3gap2, Rab3il1, Rab3ip, Rab40b, Rab40c, Rab43, Rab4a,
Rab4b, Rab5a, Rab5b, Rab5c, Rab5if, Rab6a, Rab6b, Rab7, Rab7b, Rab8a, Rab8b, Rabac1, Rabep1, Rabep2, Rabepk, Rabgap1, Rabgap1l, Rabgef1, Rabggta, Rabggtb, Rabif, Rabl2, Rabl3, Rabl6, Rac1,
Rac3, Racgap1, Rack1, Rad1, Rad17, Rad18, Rad21, Rad23a, Rad23b, Rad50, Rad51, Rad51ap1, Rad51ap2, Rad51b, Rad51c, Rad51d, Rad52, Rad54b, Rad54l, Rad54l2, Rad9a, Rad9b, Radil, Radx, Rae1,
Raet1e, Raf1, Rai1, Rai2, Rala, Ralb, Ralbp1, Ralgapa1, Ralgapa2, Ralgapb, Ralgds, Ralgps1, Ralgps2, Raly, Ralyl, Ramac, Ramacl, Ramp1, Ramp2, Ramp3, Ran, Ranbp1, Ranbp10, Ranbp17, Ranbp2,
Ranbp3, Ranbp6, Ranbp9, Rangap1, Rap1b, Rap1gap, Rap1gds1, Rap2a, Rap2c, Rapgef1, Rapgef2, Rapgef3, Rapgef4, Rapgef5, Rapgef6, Rapgefl1, Raph1, Rapsn, Rara, Rarg, Rars1, Rars2, Rasa1, Rasa2, Rasa3,
Rasa4, Rasal1, Rasal2, Rasal3, Rasd1, Rasd2, Rasef, Rasgef1b, Rasgef1c, Rasgrf1, Rasgrf2, Rasgrp2, Rasl10a, Rasl10b, Rasl11a, Rasl11b, Rasl2-9, Rassf1, Rassf10, Rassf2, Rassf3, Rassf4, Rassf5, Rassf6, Rassf7,
Rassf8, Raver1, Raver2, Rax, Rb1, Rb1cc1, Rbak, Rbbp4, Rbbp5, Rbbp6, Rbbp7, Rbbp8, Rbbp9, Rbck1, Rbfa, Rbfox2, Rbfox3, Rbis, Rbks, Rbl1, Rbl2, Rbm10, Rbm12, Rbm12b1, Rbm12b2,
Rbm14, Rbm15, Rbm15b, Rbm17, Rbm18, Rbm19, Rbm20, Rbm22, Rbm24, Rbm25, Rbm26, Rbm27, Rbm28, Rbm3, Rbm33, Rbm34, Rbm38, Rbm39, Rbm42, Rbm43, Rbm45, Rbm46, Rbm47, Rbm48, Rbm4b,
Rbm5, Rbm6, Rbm7, Rbm8a, Rbms1, Rbms2, Rbms3, Rbmx, Rbmx2, Rbmxl1, Rbmxl2, Rbp4, Rbpj, Rbpms, Rbpms2, Rbsn, Rbx1, Rc3h1, Rc3h2, Rcan1, Rcan2, Rcan3, Rcbtb1, Rcbtb2, Rcc1,
Rcc1l, Rcc2, Rccd1, Rce1, Rchy1, Rcl1, Rcn1, Rcn2, Rcor1, Rcor2, Rcor3, Rd3, Rdh10, Rdh11, Rdh12, Rdh13, Rdh14, Rdh5, Rdm1, Rdx, Rec114, Rec8, Reck, Recql, Recql4,
Recql5, Reep1, Reep2, Reep3, Reep4, Reep5, Reep6, Rela, Relb, Relch, Rell1, Rell2, Reln, Relt, Rem2, Ren1, Repin1, Reps1, Reps2, Rer1, Rere, Rerg, Resf1, Resp18, Rest,
Retreg1, Retreg2, Retreg3, Retsat, Rev1, Rev3l, Rex1bd, Rexo1, Rexo2, Rexo4, Rexo5, Rfc1, Rfc2, Rfc3, Rfc4, Rfc5, Rfesd, Rffl, Rfk, Rflna, Rflnb, Rfng, Rft1, Rftn1, Rfwd3,
Rfx1, Rfx2, Rfx3, Rfx4, Rfx5, Rfx6, Rfx7, Rfx8, Rfxank, Rfxap, Rgcc, Rgl1, Rgl2, Rgl3, Rgma, Rgmb, Rgp1, Rgs10, Rgs11, Rgs12, Rgs16, Rgs17, Rgs19, Rgs2, Rgs20,
Rgs22, Rgs3, Rgs4, Rgs6, Rgs7, Rgs7bp, Rgs8, Rgs9bp, Rhbdd1, Rhbdd2, Rhbdd3, Rhbdf1, Rhbdl1, Rhbdl2, Rhbdl3, Rhbg, Rhcg, Rheb, Rhebl1, Rhno1, Rhoa, Rhob, Rhobtb1, Rhobtb2, Rhobtb3,
Rhoc, Rhod, Rhof, Rhog, Rhoj, Rhoq, Rhot1, Rhot2, Rhou, Rhov, Rhox3c, Rhox3h, Rhpn1, Ribc1, Ribc2, Ric1, Ric3, Ric8a, Ric8b, Rictor, Rida, Rif1, Rigi, Riiad1, Rilp,
Rilpl1, Rilpl2, Rimbp2, Rimkla, Rimklb, Rims1, Rims2, Rims4, Rin1, Rin2, Rin3, Ring1, Rint1, Riok2, Riok3, Riox1, Ripk1, Ripor1, Ripor2, Ripply1, Ripply2, Rit1, Rit2, Rita1, Rlf,
Rlim, Rmc1, Rmdn1, Rmdn3, Rmi1, Rmi2, Rmnd1, Rmnd5a, Rmnd5b, Rmp64, Rnase11, Rnase4, Rnaseh1, Rnaseh2a, Rnaseh2b, Rnaseh2c, Rnasek, Rnasel, Rnd1, Rnd2, Rnd3, Rnf10, Rnf103, Rnf11, Rnf111,
Rnf112, Rnf113a1, Rnf113a2, Rnf114, Rnf115, Rnf121, Rnf122, Rnf123, Rnf126, Rnf128, Rnf13, Rnf135, Rnf138, Rnf138rt1, Rnf139, Rnf14, Rnf141, Rnf144a, Rnf144b, Rnf145, Rnf146, Rnf149, Rnf150, Rnf151, Rnf166,
Rnf167, Rnf168, Rnf169, Rnf170, Rnf181, Rnf182, Rnf183, Rnf185, Rnf186, Rnf187, Rnf19a, Rnf19b, Rnf2, Rnf20, Rnf207, Rnf208, Rnf212, Rnf213, Rnf214, Rnf215, Rnf216, Rnf217, Rnf220, Rnf24, Rnf25,
Rnf26, Rnf31, Rnf32, Rnf34, Rnf38, Rnf4, Rnf40, Rnf41, Rnf43, Rnf44, Rnf5, Rnf6, Rnf7, Rnf8, Rnft1, Rnft2, Rngtt, Rnh1, Rnls, Rnmt, Rnpc3, Rnpep, Rnpepl1, Rnps1, Ro60,
Robo1, Robo2, Robo3, Rock1, Rock2, Rogdi, Romo1, Ropn1l, Ror1, Ror2, Rora, Rorb, Rorc, Rp1, Rp2, Rp9, Rpa1, Rpa3, Rpain, Rpap1, Rpap2, Rpap3, Rpe, Rpe65, Rpf1,
Rpf2, Rpgr, Rpgrip1, Rpgrip1l, Rph3a, Rph3al, Rpia, Rpl10, Rpl10a, Rpl10l, Rpl11, Rpl12, Rpl13, Rpl13a, Rpl14, Rpl15, Rpl17, Rpl18, Rpl18a, Rpl19, Rpl21, Rpl22, Rpl22l1, Rpl23, Rpl23a,
Rpl24, Rpl26, Rpl27, Rpl27a, Rpl28, Rpl29, Rpl3, Rpl30, Rpl31, Rpl32, Rpl34, Rpl35, Rpl35a, Rpl36, Rpl36a, Rpl37, Rpl37a, Rpl38, Rpl39, Rpl4, Rpl41, Rpl5, Rpl6, Rpl7, Rpl7a,
Rpl7l1, Rpl8, Rpl9, Rplp0, Rplp1, Rplp2, Rpn1, Rpn2, Rpp14, Rpp21, Rpp25, Rpp25l, Rpp30, Rpp38, Rpp40, Rprd1a, Rprd1b, Rprd2, Rprm, Rprml, Rps10, Rps11, Rps12, Rps13, Rps14,
Rps15, Rps15a, Rps16, Rps17, Rps18, Rps19, Rps19bp1, Rps2, Rps20, Rps21, Rps23, Rps23rg1, Rps24, Rps25, Rps26, Rps27, Rps27a, Rps27l, Rps28, Rps29, Rps3, Rps3a1, Rps4x, Rps5, Rps6,
Rps6ka1, Rps6ka2, Rps6ka3, Rps6ka4, Rps6ka5, Rps6kb1, Rps6kb2, Rps6kc1, Rps7, Rps8, Rps9, Rpsa, Rptor, Rpusd1, Rpusd2, Rpusd3, Rpusd4, Rraga, Rragb, Rragc, Rragd, Rras, Rras2, Rrbp1, Rreb1,
Rrh, Rrm1, Rrm2, Rrm2b, Rrn3, Rrp1, Rrp12, Rrp15, Rrp1b, Rrp36, Rrp7a, Rrp8, Rrp9, Rrs1, Rsad1, Rsad2, Rsbn1, Rsbn1l, Rsf1, Rskr, Rsl1d1, Rsl24d1, Rsph1, Rsph10b, Rsph14,
Rsph3a, Rsph3b, Rsph4a, Rsph6a, Rsph9, Rspo3, Rspo4, Rspry1, Rsrc1, Rsrc2, Rsrp1, Rsu1, Rtbdn, Rtca, Rtcb, Rtel1, Rtf1, Rtf2, Rtkn, Rtkn2, Rtl5, Rtl6, Rtl8b, Rtl8c, Rtn1,
Rtn2, Rtn3, Rtn4, Rtn4ip1, Rtn4r, Rtn4rl1, Rtn4rl2, Rtp1, Rtp2, Rtp4, Rtraf, Rttn, Rubcn, Rubcnl, Rufy1, Rufy2, Rufy3, Rufy4, Rundc1, Rundc3a, Rundc3b, Runx1t1, Runx2, Runx3, Rusc1,
Rusc2, Rusf1, Ruvbl1, Ruvbl2, Rwdd1, Rwdd2a, Rwdd2b, Rwdd3, Rwdd4a, Rxfp2, Rxra, Rxrb, Rxrg, Rxylt1, Rybp, Ryk, Ryr2, Ryr3, S100a1, S100a10, S100a13, S100a3, S100a4, S100a5, S100a6,
S100b, S100pbp, S1pr3, Saa1, Saal1, Sac3d1, Sack1a, Sack1d, Sack1e, Sack1g, Sack1h, Sacm1l, Sacs, Sae1, Safb, Safb2, Sag, Sall2, Sall4, Samd1, Samd10, Samd12, Samd13, Samd14, Samd15,
Samd4, Samd5, Samd8, Samhd1, Samm50, Samt3, Samtor, Sanbr, Sap25, Sap30, Sap30bp, Sap30l, Sapcd1, Sapcd2, Sar1a, Sar1b, Saraf, Sardh, Sarm1, Sarnp, Sars1, Sars2, Sart1, Sart3, Sash1,
Sass6, Sat1, Sat2, Satb1, Satb2, Sav1, Saxo2, Saxo4, Saxo6, Sbds, Sbf1, Sbf2, Sbk1, Sbk2, Sbk3, Sbno1, Sbno2, Sc5d, Scaf1, Scaf11, Scaf4, Scaf8, Scai, Scamp1, Scamp2,
Scamp3, Scamp4, Scamp5, Scand1, Scap, Scara3, Scara5, Scarb1, Scarb2, Sccpdh, Scd1, Scd2, Scel, Scfd1, Scfd2, Scg2, Scg3, Scg5, Scgb1c1, Scgb2a2, Scgb2b2, Scgb2b21, Schip1, Sclt1, Scly,
Scmh1, Scml2, Scml4, Scn1a, Scn1b, Scn2a, Scn3a, Scn3b, Scn4a, Scn4b, Scn5a, Scn8a, Scn9a, Scnm1, Scnn1g, Sco1, Sco2, Scoc, Scp2, Scpep1, Scrg1, Scrib, Scrn1, Scrn2, Scrn3,
Scrt1, Scube1, Scube3, Scx, Scyl1, Scyl2, Scyl3, Sdad1, Sdc1, Sdc2, Sdc3, Sdc4, Sdcbp, Sdccag8, Sde2, Sdf2, Sdf2l1, Sdf4, Sdha, Sdhaf2, Sdhaf3, Sdhaf4, Sdhb, Sdhc, Sdhd,
Sdk1, Sdk2, Sdr39u1, Sdr9c7, Sdsl, Sec11a, Sec11c, Sec13, Sec14l1, Sec14l2, Sec14l4, Sec14l5, Sec16a, Sec16b, Sec22a, Sec22b, Sec22c, Sec23a, Sec23b, Sec23ip, Sec24a, Sec24b, Sec24c, Sec24d, Sec31a,
Sec61a1, Sec61a2, Sec61b, Sec61g, Sec62, Sec63, Secisbp2, Secisbp2l, Sectm1b, Seh1l, Sel1l, Sel1l2, Selenof, Selenoh, Selenoi, Selenok, Selenom, Selenop, Selenos, Selenot, Selenov, Selenow, Selp, Sem1, Sema3a,
Sema3b, Sema3c, Sema3d, Sema3e, Sema3f, Sema3g, Sema4a, Sema4b, Sema4c, Sema4d, Sema4f, Sema4g, Sema5a, Sema5b, Sema6a, Sema6b, Sema6c, Sema6d, Senp1, Senp2, Senp3, Senp5, Senp6, Senp7, Senp8,
Sephs1, Sephs2, Sepsecs, Septin1, Septin10, Septin11, Septin2, Septin3, Septin4, Septin5, Septin6, Septin7, Septin8, Septin9, Serac1, Serbp1, Serf2, Sergef, Serhl, Serinc1, Serinc3, Serinc4, Serinc5, Serp1, Serp2,
Serpina12, Serpina16, Serpina1c, Serpina1e, Serpinb12, Serpinb1a, Serpinb6a, Serpinb6b, Serpinb8, Serpinc1, Serpine2, Serpine3, Serpinf1, Serpinf2, Serping1, Serpinh1, Serpini1, Sertad1, Sertad2, Sertad3, Sertad4, Sertm1, Sesn1, Sesn2, Sesn3
